# CFTR

Organism: Homo sapiens
Source: miEAA, miRTarBase mature

microRNAs (9):
hsa-miR-101-3p, hsa-miR-132-3p, hsa-miR-144-3p, hsa-miR-145-5p, hsa-miR-223-3p, hsa-miR-335-5p, hsa-miR-433-3p, hsa-miR-494-3p, hsa-miR-509-3p
